Organism: Xenopus laevis
Source: Gene Ontology annotations
Aspect: molecular function
Evidence codes: IEA electronic annotation

Genes annotated directly: enables, IEA (9):
ada.2.S, ada.S, ada2.L, ada2.S, ampd1.L, ampd1.S, ampd2.S, ampd3.S, mapda.L

Further genes annotated to more specific terms (18):
adat2.L, gnpda1.S, aicda.L, rida.S, gnpda2.L, adad1.L, dctd.L, aicda.S, gda.L, cdadc1.S, cda.L, adat1.S, rida.L, adad2.S, adarb1.L, gnpda1.L, adar.S, cda.S

GO term: deaminase activity
Catalysis of the removal of an amino group from a substrate, producing a substituted or nonsubstituted ammonia (NH4+/NH2R).
Identifier: GO:0019239
Parent terms: is a hydrolase activity, acting on carbon-nitrogen (but not peptide) bonds
Child terms with annotated genes: double-stranded RNA adenosine deaminase activity (1); adenosine deaminase activity (9); cytidine deaminase activity (5); dCMP deaminase activity (1); glucosamine-6-phosphate deaminase activity (3); guanine deaminase activity (1); 2'-deoxyadenosine deaminase activity (1); adenosine-phosphate deaminase activity (4); N6-methyl-AMP deaminase activity (1); 2-iminobutanoate/2-iminopropanoate deaminase activity (2)
